Organism: Schizosaccharomyces pombe
Source: Gene Ontology annotations
Aspect: cellular component
Evidence codes: IC inferred by curator; ISO sequence orthology

Genes annotated directly (2):
- rgs1 (G-protein-signaling regulator Rgs1): is active in, IC
- rhb1 (Rheb GTPase Rhb1): is active in, ISO

Further genes annotated to more specific terms (4):
git11, gpa1, git5, gpa2

GO term: extrinsic component of cytoplasmic side of plasma membrane
The component of a plasma membrane consisting of gene products and protein complexes that are loosely bound to its cytoplasmic surface, but not integrated into the hydrophobic region.
Identifier: GO:0031234
Synonyms: extrinsic to internal leaflet of plasma membrane; extrinsic to internal side of plasma membrane
Parent terms: is a extrinsic component of plasma membrane; part of cytoplasmic side of plasma membrane
Child terms with annotated genes: heterotrimeric G-protein complex (4)
